autosomal recessive congenital bilateral absence of vas deferens
Rattus norvegicus, Rat Genome Database disease ontology annotations

A congenital bilateral absence of vas deferens that has material basis in homozygous or compound heterozygous mutation in the CFTR gene on chromosome 7q31.2.

Identifier: DOID:0111864
Synonyms: congenital bilateral aplasia of vas deferens from CFTR mutation
Parent terms: is a autosomal recessive disease; is a congenital bilateral absence of vas deferens
Evidence codes: ISO sequence orthology

Genes annotated directly (2):
- Cftr (CF transmembrane conductance regulator): ISO from OMIM; ISO from ClinVar PMID:10077727; ISO from ClinVar PMID:18306312; 2 more
- Adgrg2 (adhesion G protein-coupled receptor G2): ISO from ClinVar PMID:25741868
